Organism: Homo sapiens
Source: Harmonizome
Disease- or phenotype-causing gene mutations for heritable human diseases or phenotypes curated from biomedical publications

HMGCR ([statins, attenuated cholesterol lowering by])
COG8 (congenital disorder of glycosylation, type iih)
PRNP (cerebral amyloid angiopathy, prnp-related)
FHL1 (scapuloperoneal myopathy, x-linked dominant)
RSPH4A (ciliary dyskinesia, primary, 11)
PIGN (multiple congenital anomalies-hypotonia-seizures syndrome 1)
PSENEN (acne inversa, familial, 2)
ACP5 (spondyloenchondrodysplasia with immune dysregulation)
TTLL5 (cone-rod dystrophy 19)
ACTG2 (visceral myopathy)
FH (leiomyomatosis and renal cell cancer)
BMPR1A (juvenile polyposis syndrome, infantile form)
ALPQTL2 ({alkaline phosphatase, plasma level of, qtl 2})
UCHL1 (?neurodegeneration with optic atrophy, childhood onset)
NFKB2 (immunodeficiency, common variable, 10)
PRPS1 (phosphoribosylpyrophosphate synthetase superactivity; Phosphoribosylpyrophosphate (PRPP) synthetase superactivity is an X-linked disorder of purine metabolism associated with hyperuricemia and hyperuricosuria, and comprising two forms: an early-onset severe form characterized by gout, urolithiasis, and neurodevelopmental anomalies, and a mild late-onset form with no neurologic involvement. (Orphanet Rare Disease Ontology, Orphanet_3222))
CD3G (immunodeficiency 17, cd3 gamma deficient)
TNXB (vesicoureteral reflux 8)
CYP2C8 (rhabdomyolysis, cerivastatin-induced)
HSF4 (cataract 5, multiple types)
TBR1 ({autism susceptibility 5})
ANIB5 (aneurysm, intracranial berry, 5)
LCK (?immunodeficiency 22)
PQBP1 (mental retardation, x-linked 2)
ARX (mental retardation, x-linked 29 and others)
FIG4 (amyotrophic lateral sclerosis 11; A type of ALS caused_by mutation located_in FIG4 gene located_in chromosome 6. (Human Disease Ontology, DOID_0060202))
ATPAF2 (mitochondrial complex v (atp synthase) deficiency, nuclear type 1; A mitochondrial metabolism disease that has material basis in mutation in the ATPAF2 gene on chromosome 17p11. (Human Disease Ontology, DOID_0050768))
GLC1K (glaucoma 1k, primary open angle, juvenile-onset)
TERT ({coronary artery disease}; An artery disease that is characterized by plaque building up along the inner walls of the arteries of the heart resulting in a narrowing of the arteries and a reduced blood supply to the cardiac muscles. (Human Disease Ontology, DOID_3393))
FLNC (myopathy, distal, 4)

Collection: OMIM Gene-Disease Associations
